GO term: phosphatidylinositol-3,4-bisphosphate 3-phosphatase activity
Species: Dictyostelium discoideum
Database: Gene Ontology annotations
Description: Catalysis of the reaction: 1-phosphatidyl-1D-myo-inositol 3,4-bisphosphate + H2O = 1-phosphatidyl-1D-myo-inositol 4-phosphate + phosphate.
Identifier: GO:0051800
Parent terms: is a phosphatidylinositol-3,4-bisphosphate phosphatase activity
Aspect: molecular function
Evidence codes: IDA direct assay; IEA electronic annotation

Genes annotated directly (2):
- DDB_G0292920 (C2 tensin-type domain-containing protein): enables, IEA
- pten (3-phosphatidylinositol 3-phosphatase): enables, IDA PMID:14764604
